ADIPOCYTE
Homo sapiens, Enrichr library TISSUES Curated 2025

Set type: genes or proteins expressed in a tissue or cell type
Resource: https://tissues.jensenlab.org/Search

Genes (31):
- ACAA2 (acetyl-CoA acyltransferase 2)
- ACACA (acetyl-CoA carboxylase alpha)
- ALDH2 (aldehyde dehydrogenase 2 family member)
- ANXA5 (annexin A5)
- ANXA6 (annexin A6)
- AOC3 (amine oxidase copper containing 3)
- ASB14 (ankyrin repeat and SOCS box containing 14)
- ATP5F1B (ATP synthase F1 subunit beta)
- CAV1 (caveolin 1)
- CD36 (CD36 molecule (CD36 blood group))
- CS (citrate synthase)
- DGAT2 (diacylglycerol O-acyltransferase 2)
- EHD2 (EH domain containing 2)
- GNAI1 (G protein subunit alpha i1)
- GNAS (GNAS complex locus)
- HADHB (hydroxyacyl-CoA dehydrogenase trifunctional multienzyme complex subunit beta)
- HSPD1 (heat shock protein family D (Hsp60) member 1)
- MRAP (melanocortin 2 receptor accessory protein)
- NDUFAB1 (NADH:ubiquinone oxidoreductase subunit AB1)
- PARVA (parvin alpha)
- PLIN1 (perilipin 1)
- PNPLA8 (patatin like domain 8, phospholipase A2)
- RRAS (RAS related)
- RSU1 (Ras suppressor protein 1)
- SDHA (succinate dehydrogenase complex flavoprotein subunit A)
- SH3GLB2 (SH3 domain containing GRB2 like, endophilin B2)
- SIN3B (SIN3 transcription regulator family member B)
- SOAT1 (sterol O-acyltransferase 1)
- THAP1 (THAP domain containing 1)
- TPRA1 (transmembrane protein adipocyte associated 1)
- UQCRC1 (ubiquinol-cytochrome c reductase core protein 1)
